# HP_ABNORMAL_CIRCULATING_THYROID_STIMULATING_HORMONE_CONCENTRATION

Organism: Homo sapiens
Source: MSigDB 2026.2.Hs, Human Phenotype Ontology

Abnormal circulating thyroid-stimulating hormone concentration. Any deviation from the normal amount of the thyroid-stimulating hormone (TSH), which is produced by the anterior pituitary gland and stimulates the function of the thyroid gland. []

Members (51):
AIRE, ALB, ALMS1, CDH23, CDK4, CPE, DCAF17, DMXL2, DUOX2, DUOXA2, EEFSEC, FOXE1, GLI2, GLIS3, GNAS, HESX1, IGSF1, IRS4, IYD, KCNJ18, LHX3, LHX4, MANF, MRPS7, NKX2-1,
NKX2-5, OTX2, PAX8, PDGFRB, PLVAP, PMM2, POU1F1, PRKAR1A, PROP1, PSMB8, ROBO1, SECISBP2, SLC16A2, SLC25A36, SLC35A2, SLC5A5, SMARCAL1, SMC5, TBL1X, TG, THRB, TPO, TRHR, TSHB, TSHR,
ZRSR2

Exact source: HP:0031097
